SSTR4 (Homo sapiens): relations recorded in curated interaction databases

SSTR4 interacts with CORT (BioGRID/HPRD) [PMID 9125122]; HNF1A (BIND) [PMID 14988562]; HNF4A (BIND) [PMID 14988562]; OPRD1 (BioGRID) [PMID 24416361]; PTPN18 (BioGRID) [PMID 27432908]; SST (HPRD) [PMID 8100352]; SSTR5 (IntAct) [PMID 19426801]; YWHAB (IntAct) [PMID 26617989]; YWHAE (IntAct) [PMID 26617989]; YWHAH (IntAct) [PMID 26617989].
SSTR4 is in a complex with PDZK1 (CORUM) [PMID 22528496]; PLCB3 (CORUM) [PMID 22528496].